Organism: Homo sapiens
Source: miEAA, NPInter mature

microRNAs (29):
hsa-miR-29b-1-5p hsa-miR-4311 hsa-miR-1915-3p hsa-miR-425-3p hsa-miR-1278 hsa-miR-545-3p hsa-miR-3120-3p hsa-miR-649 hsa-miR-4299 hsa-miR-200a-3p hsa-miR-379-3p hsa-miR-553 hsa-miR-96-3p hsa-miR-892a hsa-miR-1323 hsa-miR-377-3p hsa-miR-141-3p hsa-miR-548p hsa-miR-369-3p hsa-miR-4328 hsa-miR-570-3p hsa-miR-374a-3p hsa-miR-19b-1-5p hsa-miR-4318 hsa-miR-495-3p
hsa-miR-30c-2-3p hsa-miR-374b-3p hsa-miR-19a-3p hsa-miR-499a-3p

microRNA set: SEC63
